# nuclear-transcribed mRNA catabolic process, nonsense-mediated decay

Organism: Danio rerio
Source: FishEnrichr library Phenotype GeneRIF Predicted zscore
Set type: genes predicted for the term from their co-expression with genes already linked to it

Genes (116):
chd7, tbx16, tbp, ssrp1a, dkc1, her5, fgfr1a, cdc25b, ctnna1, pwp2h, fzd7b, cnot8, vgll4l, irag2, ncaph, gna13b, acvr1l, bmp7a, arf5, pou5f3, gspt1l, mapk14a, pak4, med27, brd2a,
wnt8a, actl6a, ttk, lft1, ncapd2, mtrex, nanog, cxcr4a, sox3, unga, cdt1, foxi1, akap12b, atp2b1a, dvl2, pnn, cfdp1, ezh2, uhrf1, ddx27, ddx39ab, cyp11a1.1, gdf3, ruvbl2, stm,
snw1, cdc6, znf574, snai1a, aspm, tp53, nipblb, sp1, asb11, etv5b, elavl2, acvr2ba, has2, sae1, rbmx, sox11b, metap2b, sall4, med24, ctcf, rrm2, gsc, vangl2, vrtn, snu13b,
slc43a1a, her7, etv4, aurka, racgap1, esco2, prmt6, elavl1a, ror2, smarca4a, nucleolin, rad21a, wdr43, rarab, epb41l5, kif5ba, fbl, dhx16, mych, vox, ccnd1, hcfc1a, prim1, nusap1, noto,
cdk2, hdac1, tdgf1, tnpo2a, rac1a, dtl, sass6, hells, porcnl, smo, apela, id1, bms1, smad5, desi2, cdh1
